Organism: Homo sapiens
Source: ChEA3 tissue library, colon
Content: genes co-expressed with the factor in samples of this tissue

Co-expressed genes (300):
TPM3, RPS26, TXN, GTPBP8, SFT2D1, JSRP1, CDK8, C19orf33, VPS29, ACTN4, MIX23, TATDN1, H4C5, C11orf98, RP1-34B20.21, RAD51B, POLR2K, EXOSC3, ZNG1F, HIKESHI, MRPL36, DMAC1, POMP, MRFAP1L1, RP11-1134I14.2,
SRP14, RIT1, RP11-474G23.1, DNAJC19, ANAPC10, TMEM187, RAB7A, HTATIP2, NELFCD, TTC17, SARNP, DYNLRB1, RP11-446E24.4, PFDN4, CAMTA1, PDCD10, ANXA4, SYNGR4, SEC61G, HNRNPA1P21, PDCL3, CKS1B, LSM6, GTF2E1, OTUB1,
OSGEPL1, ATP5IF1, GJB7, ATP5PF, PBDC1, CTC-487M23.8, UBALD1, HDAC2, BHLHE41, ENY2, ABHD13, GAR1, CTTN, TIMM8A, ERLN, COXFA4L2, LCN2, CALML4, PEX14, SDAD1, PIBF1, GPR152, NOL11, COX6C, HMGN2P4,
ATP6AP1, TSG101, PPP1R7, C10orf95, TMEM258, MPV17, LIN7C, TMBIM1, CTD-2583A14.10, MRPL46, SCEL, MICOS10, SAMD12, AL358852.1, EEF1E1, CDC26, HNRNPA1P55, PTRH2, ADRM1, SDHAF4, C1D, ETFB, C8orf44-SGK3, ZNF607, RP11-196G11.1,
CWC22, MTHFD1, RP11-315D16.2, RP11-277P12.6, FXYD5, BFAR, AIFM2, DTNBP1, LCE1E, ARL3, AKAP7, TMLHE, CDKN2A, CHLSN, GLRX2, MAGOH, GARIN5A, RP11-475E11.9, LLPH, CCNT2, ATP6V1E1, CCDC33, GDF9, ACOT8, PMF1-BGLAP,
TSLIG1, CHCHD7, CENPS-CORT, MFSD8, CEBPG, LACTB, EMC4, ORC3, UBE2C, ARL6IP6, PSMD10, MCTS1, CDADC1, IQSEC2, PLRG1, UBE2V2, HSPA9, ZNF786, E2F6, MRPL40, NUP62CL, MAT2B, UBE2L3, PHB1, ELOC,
SNX8, PSMD4, MORN2, SLIRP, INTS4, CHCHD6, HAUS7, LIPT1, TBC1D31, MRPL44, SSH3, TRIP4, METTL5, TTC33, PSMD2, PDCD5, MED7, DNAJC24, COX20, RBIS, FKBP3, NSDHL, METTL15, C1orf74, GSS,
PMM2P1, OGFOD1, RPP30, MRPL33, NDUFC2-KCTD14, MAGOHB, ABCC11, KIF9, ATP6V1B1, CARS1, FPGT, COA4, H4C8, CHMP4A, ZNRD2, POLR2I, C2orf76, HNRNPA3P3, ST13P11, LONRF3, RETREG3, METAP1, AK8, WASH3P, MRPL13,
PSMA4, ZNF687, RIBC1, SVIP, IFT74, NDUFS5, EIF2B1, SEM1, MMEL1, ACTL6A, TMEM69, SLC29A3, CNIH4, STX8, TENT2, SOCS4, MRPL53, RP11-864I4.1, TTLL4, TBP, SNX5P1, SYAP1, RP11-977G19.10, SRPRB, PIGF,
COMMD6, STOML2, ADGRF3, CD63, ATF1, GMCL1, DCUN1D1, RP11-561C5.4, HNRNPABP1, SPRTN, UQCC5, CCDC167, MRPL57, CHAC2, MANSC1, NDC1, MRPS10, FAM162A, NIF3L1, BTD, IMMP1L, TBCA, COPS6, MRPL11, CAAP1,
ZNF232, ECD, RPL34, DNAAF19, RSPH1, GTF3C5, PIN1, ARL14EP, NUP62, CISD1, SIRT7, LIME1, GCFC2, NSRP1, TMEM183A, OGDH, DNAJC12, SAMD10, NABP2, DNAJC17, TMEM143, CEP15, PRSS3, RPP38, SFXN5,
POLR2D, H3C8, SH3BGRL3, ARLN, SNAPC2, CCDC159, TMEM230, RP11-578F21.1, PSTK, NDUFV2, SYT8, DERL2, SLC25A15, DCPS, C12orf43, RAB4B-EGLN2, SS18L2, UQCC3, SBDSP1, C1orf52, FSAF1, CDPF1, HOXA10-HOXA9, DPY19L2P3, DUS4L

Transcription factor: CHCHD3 (coiled-coil-helix-coiled-coil-helix domain containing 3)
